Organism: Homo sapiens
Source: miEAA, NPInter mature

microRNAs (1):
- hsa-miR-342-3p

microRNA set: SLC6A12
